Organism: Caenorhabditis elegans
Source: WormEnrichr library Coexpression Predicted GO Biological Process 2018
Set type: genes predicted for the term from their co-expression with genes already linked to it

Genes (200):
gap-2, daf-4, gcy-22, plc-1, sax-7, zfh-2, osm-3, lin-2, mgl-3, marc-5, dkf-2, cpna-5, gei-17, nsf-1, M03C11.1, unc-14, cst-2, zfp-1, trr-1, vps-15, sax-2, gpcp-1, hda-4, phkb-1, egl-10,
apc-17, K11H12.9, lrp-2, unc-40, prp-8, rpm-1, aex-3, ipla-2, che-3, unc-44, mca-3, daf-8, lin-13, lad-2, zag-1, daf-2, aat-3, unc-7, soap-1, slo-1, unc-32, rbc-1, W07E11.1, madd-2, ida-1,
tol-1, unc-2, egl-19, cha-1, F10E7.9, bug-1, unc-11, plx-2, nca-2, camt-1, dgk-1, jnk-1, gcy-8, egl-27, dyn-1, rbf-1, cfi-1, smg-1, epg-5, ama-1, che-12, egl-4, let-765, rme-8, vab-1,
crb-1, ten-1, qui-1, unc-16, gex-3, zoo-1, pad-1, let-526, unc-104, pifk-1A, ptp-3, unc-79, vps-50, hgap-2, ssl-1, sma-1, hpo-11, daf-3, nxf-1, cam-1, sma-9, lin-59, osm-1, unc-33, spc-1,
unc-63, sdc-3, rimb-1, pac-1, unc-26, fmi-1, trk-1, olrn-1, set-16, B0198.3, unc-53, abts-3, plx-1, sam-10, mapk-15, twk-39, snf-6, unc-77, let-711, mrp-6, apa-2, ptl-1, dop-6, cls-3, lpd-3,
ceh-44, dhhc-8, mrck-1, unc-70, trp-2, itsn-1, lgc-56, vps-11, ckr-2, unc-73, gck-4, tbc-11, unc-31, tftc-1, magi-1, lrk-1, ttc-7, syg-1, unc-51, daf-5, zyg-9, unc-80, eat-6, phka-1, pde-1,
cdh-4, amt-3, cbp-1, gbb-2, sel-2, tub-2, unc-13, fzr-1, rin-1, tra-2, agef-1, tln-1, chc-1, gap-1, shn-1, glc-3, par-1, tyra-3, ser-3, unc-18, pezo-1, grk-2, gbb-1, tbc-8, gpa-7,
nhl-2, pmr-1, vab-10, syd-1, egl-2, ubc-17, lgc-39, unc-103, let-363, unc-41, unc-34, dop-2, hecd-1, lin-14, unc-10, F10G7.10, cdh-3, dep-1, mgl-2, cmtr-1, jac-1, gcy-19, unc-116, egl-8, dop-5

Gene list: positive regulation of GTPase activity (GO:0043547)
